Citron-like
Homo sapiens, Harmonizome dataset InterPro Predicted Protein Domain Annotations

Link: https://www.ebi.ac.uk/interpro/entry/IPR001180
Set type: protein domain
Association: protein-protein domain associations by sequence similarity to domain signatures
Measurement: association by computational motif search

Genes (15):
- CDC42BPA (CDC42 binding protein kinase alpha)
- CDC42BPB (CDC42 binding protein kinase beta)
- CDC42BPG (CDC42 binding protein kinase gamma)
- CIT (citron rho-interacting serine/threonine kinase)
- GARNL3 (GTPase activating Rap/RanGAP domain like 3)
- MAP4K1 (mitogen-activated protein kinase kinase kinase kinase 1)
- MAP4K2 (mitogen-activated protein kinase kinase kinase kinase 2)
- MAP4K3 (mitogen-activated protein kinase kinase kinase kinase 3)
- MAP4K4 (mitogen-activated protein kinase kinase kinase kinase 4)
- MAP4K5 (mitogen-activated protein kinase kinase kinase kinase 5)
- MINK1 (misshapen like kinase 1)
- NRK (Nik related kinase)
- TGFBRAP1 (transforming growth factor beta receptor associated protein 1)
- TNIK (TRAF2 and NCK interacting kinase)
- VPS39 (VPS39 subunit of HOPS complex)
